combined oxidative phosphorylation deficiency 43
Homo sapiens, Rat Genome Database disease ontology annotations

A combined oxidative phosphorylation deficiency that has material basis in homozygous or compound heterozygous mutation in the TIMM22 gene on chromosome 17p13.3.

Identifier: DOID:0112116
Synonyms: COXPD43; TIMM22-RELATED DISORDER
Parent terms: is a autosomal recessive disease; is a combined oxidative phosphorylation deficiency
Evidence codes: IAGP association of genotype and phenotype

Genes annotated directly (1):
- TIMM22 (translocase of inner mitochondrial membrane 22): IAGP from ClinVar; IAGP from OMIM; IAGP from ClinVar PMID:25741868
